Organism: Homo sapiens
Source: miEAA, GO Annotations indirect mature

microRNAs (17):
- hsa-miR-192-5p
- hsa-miR-215-5p
- hsa-miR-26b-5p
- hsa-miR-3190-5p
- hsa-miR-335-5p
- hsa-miR-3675-3p
- hsa-miR-3926
- hsa-miR-4433a-3p
- hsa-miR-4470
- hsa-miR-4684-5p
- hsa-miR-4768-3p
- hsa-miR-4786-5p
- hsa-miR-548as-3p
- hsa-miR-548s
- hsa-miR-6771-3p
- hsa-miR-6849-3p
- hsa-miR-942-3p

microRNA set: protein-pyridoxal-5-phosphate linkage via peptidyl-N6-pyridoxal phosphate-L-lysine (GO:0018272)
